Gene set: body elongation defective WBPhenotype:0000242
Species: Caenorhabditis elegans
Database: WormEnrichr library Phenotypes WormBase 2018
Set type: genes associated with a phenotype

Genes (26):
cdl-1 ceh-13 evl-20 glp-1 his-11 his-12 his-13 his-15 his-16 his-25 his-42 his-43 his-44 his-46 his-56 his-64 his-9 hmp-2 hmr-1 let-502 mom-2 pad-1 pha-4 sma-1 srz-80
ulp-2
